Organism: Homo sapiens
Source: Probes & Drugs

Targets (5):
- GLA (galactosidase alpha): biochemical pActivity 4.3
- LMNA (lamin A/C): biochemical pActivity 4.95
- MAPT (microtubule associated protein tau): biochemical pActivity 5.0
- SLC22A6 (solute carrier family 22 member 6): cellular pActivity 4.63
- SLC22A8 (solute carrier family 22 member 8): cellular pActivity 4.66

Compound: BETAMIPRON
